Organism: Drosophila melanogaster
Source: Gene Ontology annotations
Aspect: biological process
Evidence codes: IBA biological aspect of ancestor; IDA direct assay

Genes annotated directly (3):
- Cyp18a1 (Cytochrome P450 18a1): involved in, IBA
- scu (scully): involved in, IDA PMID:12917011
- phtm (phantom): involved in, IBA

Further genes annotated to more specific terms (48):
- shd (shade)
- Npc2a (Niemann-Pick type C-2a)
- Hsl (Hormone-sensitive lipase)
- Eo (Ecdysone oxidase)
- CG8112 (uncharacterized protein)
- Mvd (Mevalonate diphosphate decarboxylase)
- Cyp12d1-d (Cytochrome P450 12d1 distal)
- CG3566 (uncharacterized protein)
- fiz (fezzik)
- sad (shadow)
- usp (ultraspiracle)
- nvd (neverland)
- mld (molting defective)
- CG9512 (uncharacterized protein)
- woc (without children)
- Npc1a (Niemann-Pick type C-1a)
- GstE14 (Glutathione S transferase E14)
- CG9521 (uncharacterized protein)
- CG7724 (uncharacterized protein)
- CG9503 (uncharacterized protein)
- CG9522 (uncharacterized protein)
- LBR (Lamin B receptor)
- sro (shroud)
- sit (stuck in traffic)
- CG1998 (uncharacterized protein)
- CG45065 (uncharacterized protein)
- CG9518 (uncharacterized protein)
- CG11162 (uncharacterized protein)
- CG12539 (uncharacterized protein)
- spo (spook)
- Hmgcr (HMG Coenzyme A reductase)
- Pmvk (Phosphomevalonate kinase)
- CG9514 (uncharacterized protein)
- Cyp6t3 (Cytochrome P450 6t3)
- CG6870 (uncharacterized protein)
- spok (spookier)
- CG9519 (uncharacterized protein)
- Npc2b (Niemann-Pick type C-2b)
- Arv1 (ACAT-related protein required for viability 1)
- Marf (Mitochondrial assembly regulatory factor)
- dib (disembodied)
- Mvk (Mevalonate kinase)
- dare (defective in the avoidance of repellents)
- CG33090 (uncharacterized protein)
- Epp (Ecdysteroid phosphate phosphatase)
- Amacr (Alpha-methylacyl-CoA racemase)
- ecd (ecdysoneless)
- CG12398 (uncharacterized protein)

GO term: steroid metabolic process
The chemical reactions and pathways involving steroids, compounds with a 1,2,cyclopentanoperhydrophenanthrene nucleus.
Identifier: GO:0008202
Synonyms: steroid metabolism
Parent terms: is a lipid metabolic process
Child terms with annotated genes: steroid biosynthetic process (30); steroid catabolic process (2); bile acid metabolic process (2); androgen metabolic process (1); estrogen metabolic process (1); sterol metabolic process (29); vitamin D metabolic process (1); ecdysteroid metabolic process (33)
